Smarca5 (SNF2 related chromatin remodeling ATPase 5) (part 2 of 2)
Mus musculus, TFLink, small- and large-scale evidence

Targets, continued:
Wdfy3 C1qtnf5 Ccdc85c Tmem179b Smg6 Ctu1 Ppfia1 Setx H2bc7 Tmbim6 Cstdc2 Uggt1 Gtf2f1 Glis3 Sc5d Pla2g15 Mtbp Fgfr2 Sqle Ulk4 Fcho2 Zfp292 Drg1 Psmd3 Tmem68
Ywhaz R3hcc1l Erc1 Slc35a3 Tmed2 Bckdk Mrpl19 Dhx16 Efna5 Cdc42se1 Actg1 Lsp1 Kmt2d Pitpnm3 Zfp553 Nsa2 2010109A12Rik Odad1 Kng1 Fam219b Lclat1 Gpx1 Ubap2l Arl4d Pold3
Cfap20 Zc3hav1 Foxa3 Prkce Polr1a Mkln1 Gtpbp3 Ackr3 Ralgds Pet117 Zfp710 Adam17 Exosc5 Sin3b Ltbp1 Cbarp Dhrs7b Mnt Trabd2b Actr1b Apex2 Ppp1r37 Ywhab U2surp Vti1a
Thg1l Ppp1cc Dnajb14 Tial1 Baz1b Pcif1 Trip12 Ppp4r1 Rrm2 Snx12 Dhodh Dennd4b Mindy3 Vcf1 Mdh2 Smu1 Med13 Slc43a2 Rufy3 Klf13 Ep400 Poldip3 Tmc6 Sema4b Foxo3
Polm Fads1 Rhog Nfic Arl14ep Xylt2 Sema6b Rasal2 Ptpn13 Clec4g Zfp9 Tsc22d3 Cnpy3 Zbtb44 Mxd3 Ift122 Ndufaf1 Edrf1 Mgat1 Stoml1 Rbm34 Ubqln2 Sdhaf3 Coro2a Rif1
Pcmt1 Zfp866 Utp15 Tomm5 Dpp8 Lrrc15 Selenoo Ccne2 Otulin Sdha Ncln Nbas Carmil1 Nr2c1 Stxbp3 Rraga Faap100 Aldh18a1 Camk2d Bola3 Ppil4 Fbxo10 Fbxl12 Cluh Dus4l
Inka1 Ltbp2 Col4a5 Mgat4b Dnaaf2 Grn Sgtb Nmnat2 Hipk4 Ctbp2 Tmbim4 Mast4 Strn4 Plekhf1 Kdm5b Rusf1 Gnb2 Pbk Slc7a7 Map2k1 Cstb Mogs Lig4 Eps8l2 Bin1
Gnas Defb30 Slc25a51 Rce1 Nopchap1 Zbp1 Kcp Ddx24 Zng1 Gar1 Retreg2 Six1 Ddit4 Rabepk Bdh2 Nek9 Atg9a Rbbp5 Ctbp1 Ddx41 Paics Pdgfc Dhrs1 Srebf1 Phf7
Gnptab Vhl Disp1 Hmg20a Fam76b Trpm8 Btnl10 H1f4 Ndufa6 Kansl1 Zscan12 Dnaaf5 Tpbg Ect2l Lrp1 Zer1 Uspl1 Hexd Ache Gab1 Nup205 Sh3glb2 2310022A10Rik Ndufc2 Sh3rf1
Hnrnpc Pnpo Frs2 Nhsl1 Ptges2 Sidt2 Polr2e Cyren Mrpl43 Surf2 Agbl3 Fech Surf6 Rps3a1 Slc30a9 Maco1 Hagh Crtc2 Gsto1 Mt2 Cpsf6 Msmo1 Mix23 Ampd3 Wdr5
Ube2d3 Best1 Fat1 Kdm2b Ggt7 Pigm Ift88 Plcl1 Smurf1 Gm49342 Wdr18 Ace Bud13 Nxt2 Med18 Srrt Wdhd1 Dctd Proser1 C8g Ssna1 Gulp1 Ankrd12 Ssh2 Snai1
Ppp6r3 Agap1 Taok3 Madd Atp5mg Nrsn2 Tmem267 Lox Commd1 Nme7 Pik3r2 Nampt Mxi1 Ubn2 Mtus1 Kpnb1 Snw1 Kcng4 Sec11c Ogdh Stx3 Zfp395 Etfa Senp5 Xrcc6
Snx9 Spryd3 Rad23b Mnat1 Vgf Slc29a1 Gng7 Bhlhe41 Nxn Clec2d Tmem14a Polr2d Cmtr1 Poglut2 H4c1 Anxa6 Zfand2a Txn2 Tmem59 Trmu Xrn2 Nherf2 Npepps Slc1a4 Mkx
Jak1 Psmg2 Ankzf1 Rb1 Rab34 F11r Cbll1 Cdc40 Cherp Scn2a Thoc6 Mat2b Fgd5 Dnajb9 Wdfy2 Prodh2 Tfrc Nck2 Raf1 Pcca Ormdl3 Ica1 Arid2 Cdc123 Il1rap
Uprt Utp20 Ephb2 Plgrkt Rpl18 Atg16l2 Clip4 Bdnf Entrep2 Nop10 Pcsk7 Pld3 Dus1l Arhgdia 1700056E22Rik Hmga2 Tns3 Prkaca Ola1 Hspa5 Rrm2b Rmdn1 Anapc16 Tmem268 Clybl
Vps37b Gatad1 Ero1a Rab3ip Rhbdf2 Blm Nck1 Etnppl Aldh7a1 Tcirg1 Trim27 Tm9sf2 Klf10 Fitm2 Fbxl19 Slc45a4 Dtx3 Rab3a Xndc1 Krt86 Ablim3 Zcchc8 Nedd9 Ddit3 Eif2a
Ssc4d Rad18 Igfbp4 Neil1 Wdr77 Ago2 Shank3 Rufy2 Alg9 Ippk Nup93 Ncoa1 Prss41 Commd2 Raet1e Crocc Rab3il1 U2af2 Ier3ip1 Lsm12 Jag1 Patz1 Hmox1 Nckap5l Tlr6
Pdzd9 Dhps Rgs20 Cep131 Pus1 Mc3r Mrpl44 Plekha8 Lpcat3 Rps17 Lmcd1 Irx2 Ksr1 Mia2 Maea Dnaja1 R3hcc1 Gins1 Rbsn Accs Cdpf1 Tgfbr3 Zfp1004 Tcf7l2 Kbtbd4
Tada1 Tcf3 Itgav Ankrd13b Mtmr3 Cops7a Cox4i1 Rbm45 Tcf4 Atp5f1b Tcaf1 Epb41l4a Eme1 Huwe1 Nfkbiz Nfe2l1 Vegfa Rnpepl1 Carf Hus1 Add1 Unc119 Abraxas1 Foxd2 Cops3
Galnt10 Ticrr Mdm2 Wdr45b Cox5a Muc1 Adprm Zfand5 Hsd17b14 Rplp0 Rpn1 Ppp2r3a Wdtc1 Pou2f2 Mthfr Tmed5 Sec22b Tmem19 Vps25 Ier5 Jade3 Sdf4 Ctc1 Emc8 Lyzl6
Pfkfb3 Zbtb41 Nfix Rtf1 Gatc Hspa4l Tigd2 Tmem60 Rev1 Pabpc4 Cdc42ep2 Psmd1 Klhdc8a Gbp5 Zfp36l1 Lias Dnajc1 Zfp839 Atp5pb Idnk Anapc5 Atad1 Cdk8 Gle1 Zc3h12c
Id3 Acvr1 Eef2 Dcaf17 Eva1c Rtca Usp45 Ddx46 Paxbp1 Prkra Ftsj3 Il24 St7l Mdn1 Cage1 Tmem176a Stk11ip Nek2 Naaladl1 Cops8 Spty2d1 Prpf40b Ago1 Foxj3 Taz
Bcl2l12 Commd7 Asf1a Acap3 Gm28047 Dbnl Plekhg5 Srgap3 Aipl1 Oxr1 Clk4 Idh3b Sord Max Ccdc170 4933424G06Rik Plscr1 Eif4e3 Cntd1 Blzf1 Rnd3 Tma16 Coq2 Gss Tubgcp6
Fmc1 Cenpe Hrh1 Tbp Phip Map3k12 Birc5 Pold1 Loxl1 Dcun1d1 Ankrd1 Mavs Inafm2 Gtf2h3 Prdx5 Ran Prkag3 Haus4 Pkp4 Sesn2 Chp1 Fam20c Asb6 Tdrd5 Skic8
Maf Actb Eps15 Aldh16a1 Rhbdd2 Taco1 Ccdc127 Washc3 Bmf Ctcf Abraxas2 Aatk Brap Tlk2 Eif4e2 Pdgfa Cops2 Morc3 Extl2 Brcc3 Elp1 Piwil1 Slk Septin8 Ebpl
Coa8 Btaf1 Msh4 Kif16b Pgm2l1 Dsn1 Bcl2l1 Dusp6 Atp2b4 BC106179 Pcgf2 Etv5 Exosc4 Echs1 Gpr137 Polr2h Eif4a3 Usp30 Dmrta2 Ppp2r2d Lta4h Casc3 Nr2f6 Nmbr Mrpl41
Creb3 Scrib Mettl1 Rbm25 Capn5 Ptpn7 Med6 Wdr26 Gmfb Snap47 Mrps10 Dohh Eif2b1 Grpel2 Xtbd1 Ctnna3 Mfap1b Zzz3 Col4a6 Mlst8 Rlbp1 Rad51d Sri Paip2 Hs2st1
Akirin2 Slc30a1 Mrps27 Dph7 Cnot12 Fam149a Babam2 Rps7 Zfpm1 Mpv17 Nqo1 Ndufa12 Snx15 Prpf4b Gpr19 Slc6a8 Exosc1 Nat9 Pitpnm2 Smad7 Lsm5 Nfyb Ric1 Kifap3 Marf1
Mrm1 Iffo2 Lad1 Fbxo33 Klhl36 Tenm2 Rreb1 Thumpd3 Mdga1 Zdhhc24 M6pr Evi5 Dmap1 Shld1 Ccm2 Rps27 Rnf14 Zfp36l2 Trp53i13 Socs1 Mon1a Parp4 Aamdc Hdac4 Msln
Lsm4 Ano7 Hnrnpl Mad2l1bp H2az1 Fancl Taf12 Mettl2 Kif7 Lars2 Ctdp1 Gramd4 Fam168a Rubcnl Mrpl48 G3bp1 Msrb1 H2ac11 Exoc7 Tpx2 Trim65 Rpl18a Keap1 Mbtps2 Fastk
Arhgef19 Septin2 Atp2c1 Sumo2 Ubald1 Swap70 Sec13 Hnrnpul1 Trabd Gin1 Chpt1 Yju2 Gid8 B3glct Ap2s1 Bcl6 Gins4 Nemp2 Cct4 Zfp24 Sbk1 Edem2 Gng10 Madcam1 Rrp1b
Plekhb2 Kdm5a Ulk2 Uba7 Ccdc13 Pate2 Coro7 Yme1l1 Cyb5r4 4930503L19Rik Nceh1 A930004D18Rik Rpl23 Spns2 Phrf1 Dcakd Xbp1 Pigb Dnaja2 Zfas1 Orc5 Kif15 Sik2 Lrrc1 Ajuba
Smim8 Iftap Bphl Ddx6 Cs Ank Rbm12b2 Cd82 Set Nfx1 Gabarapl2 Ints12 Sos1 Ncapg2 Aida Kdm8 Zfp703 Zcrb1 Mipep Oaf Sppl2a Usp9x Glb1l Uhmk1 Mcm3ap
Selenof Mettl25b Nubpl Camkk2 Caprin1 Dbf4 Zranb1 Chd7 Smim7 Ppp4r3a Ttc24 Lats1 Nnt Atp7a Usp6nl Gata1 Adamts1 Zfp830 Nrp2 Slc35b3 Pet100 Ramac Dlg3 Ogfod2 Psen2
Smyd4 Nisch Mtif3 Slc10a7 Nabp1 Fastkd5 Bbs1 Mpg Otud7b Vma12 Cnpy4 Mkrn2 Ak5 Crem Mad1l1 Stk16 Slc38a2 Abhd18 Zfyve9 Fanci Alg3 Rarg Cenpb Zfp345 1110004F10Rik
Ddb2 Psmb4 Smurf2 Prss32 Rpa3 Plekho2 Slc25a5 Rab11fip3 Traf4 Ssrp1 Aqp1 Sf3b2 Zdhhc17 Medag Fuz Pdcd2l Gdf1 Ccdc117 Micall1 Fam168b Eif4a1 Lurap1 Iars2 Rps6kc1 Cdk17
Zfp106 Socs3 Atp13a2 Elf4 Ttc8 Gm27021 Micu2 Stn1 Scamp1 Rrp9 Ezr Camsap2 Fem1b Faap20 Ppia Dpy30 Trappc14 Arf4 Ca7 Ogfod3 Smarcd2 Brd4 Spem2 Dcaf5 Ankmy2
Rint1 Map2k4 Dnajc18 Limk1 Tmed4 Hnrnpul2 Mapk1 Polr3f Tsc1 Ech1 Med17 Nup214 Synj2bp Wars1 Cep152 Ptbp2 Zfyve27 Tiparp Zkscan8 Rnaseh2a Slc50a1 Snhg16 Ajm1 Pgm1 Eefsec
Coq3 St7 Abl2 Mrpl39 Fst Gtf2b Yaf2 Nos2 Fpgs Gm11111 Astl Apbb1ip Mroh8 Elf1 Nup107 Alkbh3 Eef1d Coxfa4l3 Flna Gosr2 Cgrrf1 Antxr2 Smox Washc5 Snrnp48
Gtf2h1 Dclre1a Gm20517 Faxc Cnot10 Arid1a Trip11 Serp1 Trim69 Maip1 Prpf31 Mpzl1 Rrp8 Usp21 Sympk Ccnq Vasp Gys1 Il4i1 Gne Rabgap1l Ccnl1 Gpx8 Chmp7 Serpini1
Serinc4 Zfp638 Chek1 Tstd3 Ibtk Rnf4 Pkd1 Pak4 Dnm1 Nptxr Ccnd3 Cpt2 Ppm1g Kifbp Alyref2 Zfp213 Nhs Gsdme Hectd4 Palld Tpk1 Ints4 Ube2j1 Taf13 Epn2
Cmc4 Chmp5 Macrod1 Prickle1 Spaca6 Tulp3 Atpsckmt Tor1b Gba1 Jarid2 Mef2d Gapdh Snrpb2 Ppil3 Sema3g Tmem63a Setdb2 Pggt1b Ncdn Lrig1 Zfp41 Sorl1 Rab9 Smarce1 Fgd6
Lrp12 Rilpl1 Asic1 Nol9 Plekhg3 Psmd2 Fstl1 Cbfa2t2 Tsc22d2 Slc15a4 Eif3f Tamm41 Nit1 Tmx4 Amd1 Upk3bl Josd1 Il6 Bckdha Zfp787 Ndufaf4 Ankrd37 Matn2 Arhgef15 Pnpla6
Rxra Fgf15 Med19 Cnn3 Pim3 Dennd4a Ddx19a Ell Lpin2 Csrp1 Tomt Npepl1 Mettl6 Brd1 Usp1 Tcof1 Rab5b Bst1 Tsga10 Lsmem1 Ap3s1 Fkbp2 Gm10644 Prorp Ghr
Aurkaip1 Ift22 Dcun1d3 Vapa Hrob Ddx18 1810010H24Rik Lmf1 Cdadc1 Zfp566 Sh3bp5 Gmnn Odr4 Pgm2 Fancm Zc3h10 Nob1 Ubxn8 Carhsp1 Gemin7 Muc3a Zbtb25 Sugct Mff Pcbp2
Rusc2 Ifnar2 Nup133 Phospho2 Dcaf10 Agpat5 Cpsf2 Azin1 Larp4 Agbl5 Lamtor2 Mettl9 Tex9 Kif4 Mtmr6 Trrap Slc9a8 Plekhh3 Tomm22 Pir Ahdc1 Azi2 Eloa Tatdn2 Blvra
Anp32b Dip2b Ripor2 Eef1akmt3 Oxa1l Trappc9 Aldh3a2 Ankrd24 Slirp Btbd19 Tbc1d15 Col12a1 Zfp146 Dnajc8 Kif2a Bptf Ears2 Mgat2 1700064H15Rik Cntnap1 Zfp472 Zfp398 Actr2 Nudt5 Fam98b
Plk2 Zeb1 Acp6 Amz1 Gas2l1 Egln1 Abca3 Gm16253 Prmt2 Cnnm3 Lef1 Rnf170 Jakmip1 Ergic3 Atp1b3 Poldip2 Metrnl Gpat3 Ppp2cb Ddah1 Hook3 Atp6v1c1 Lyrm9 Daam1 Mrpl17
Tmem259 Psmc2 Wsb1 Mlf2 Brf2 Slx4ip Faim2 BC049762 Rab32 Tubb4b Cep57l1 Polr3c Iba57 Csnk2a1 Golga3 Scap Dusp8 Vezt Tbc1d12 Lin7c Rab23 Ilf2 Rnpep Lzts3 Casp2
Gm42688 Zkscan17 Slc35b1 Dnajc16 Kmt5a Msx1 Gmeb2 Syngr4 Bod1l Btg2 Fam220a Zfp318 Ssr3 Pdk2 Sinhcaf Isy1 Zfp335 Synpo Ubac1 Cog6 Klhl9 Socs2 Spdye4b Zbtb33 Mrpl14
Uap1 Gm42791 Ndufv2 Qrfp Cfap298 Ddx20 Polr2a Tmem9b Rps19bp1 Uqcc5 Suz12 Ccdc43 Arid3a Entr1 Gm2237 Med31 Col6a2 Kmt5b Eif2b5 Hmox2 Rogdi Slc7a6 Mtg2 Sf3b1 Ripor1
Slc12a9 Rab5if Atp6ap1 Hspa8 Plekhm3 Kiaa0895 Sugp2 Sik3 Flcn Ubox5 Coa3 Hectd1 Itpripl1 Ccl25 Psph Obi1 Dad1 Mrps26 Arhgap18 Ahctf1 Tubgcp4 Iqch Grk5 Ipp Abhd12
Ube3d Usp40 Nabp2 Pomt1 Lrrc32 Tmem220 Bcl2l14 Ccsap Tesk1 Ccdc12 Tshr Cnbp Det1 Lsm8 Rpl27a Pla2g5 Cdk2ap1 Zbtb14 Adcy7 Trp53rka Ppil2 Mro Sass6 Zfp706 Hibch
Kansl3 Lbr Pak2 Prpsap1 Rhoq Tuba1a Idh3g Sec24b Git1 Alkbh2 Rala Sh3gl1 Znfx1 Celf1 Pik3ca Ilk Rpusd4 Ptprm Prkar1a Tnfrsf1a Dnmt1 Zfp518a Aqp11 Nkiras2 Mrpl42
Pnisr Znhit3 Prox2 Srebf2 Sf3a2 Cdc25b Podxl Rapgef2 G2e3 Atp5me Bclaf3 S1pr2 Yae1d1 Mrpl54 Ankle1 Tpr Mrnip Kdm1b Snrnp25 Ube2b Dtx3l Mroh2a Mafk Emc7 Ahcyl1
Dcp2 Erbb2 Wdr53 H2bc18 Wars2 Dus2 Pus7l Atl3 Myof Afap1l2 Fgfrl1 Prkca Zfand3 Parp3 Stat3 Atad3a Ankrd2 Fyco1 Rpp38 Herc2 Esf1 Fblim1 Ecd Pom121 Apeh
Chd3 Acadsb Vps37d Rgmb Ubb Lpar2 Kirrel1 Ubqln1 Slc9a1 Ablim1 Ugt1a6b Mrps31 Dcxr Purb Rpl35a Prrg2 Ctsb Xrn1 Herc4 Erbin Ca5b Sack1d Lnx2 Qsox1 Rgp1
Magi2 Socs4 Hsd17b10 Nat10 Npr1 Gtf2ird1 Polr3k Nedd4 Qpctl Abl1 Necap1 Cc2d1a Nudc Helb Naprt Mtmr1 Mrpl27 Epb41 Ahcyl2 Cdk5rap3 Dapp1 Ehmt1 Vps13d Gls Cldn12
Atp13a1 Snx29 Tefm Lrch1 Alkbh4 Topors Nfil3 Ca5a Chpf Bzw1 Ano10 Insr Fundc1 Tmem108 Ints5 Tpra1 Snx11 Senp7 Dtwd2 Acbd5 Psen1 Calr Asb13 Rttn Edc4
Calm2 Bcl7c Dctn4 Elavl1 Ets1 Elavl2 Bet1l Zfp976 L2hgdh Tmem106c Mrpl16 Lmbrd2 Cfap61 Hdac7 Cc2d2a Dcaf13 Mrgprf Ankrd13c Nxpe3 Klc2 Cds2 Myo10 Polr1f Zfp729a Mtmr12
Nxf1 Srgap2 Csnk1a1 Fam171a2 Adcy6 Sdc4 H13 Rpp25l Haus6 Necap2 Dph5 Ube2i Tex261 Fndc3b Ptges3l Rac1 Foxd1 Rmnd1 Jmjd8 Gga3 Myo1c Cdk7 Rars1 Srsf6 Inhca
Pgam5 Mapk9 Atad2 Pgap2 Gosr1 Irak3 Sfxn3 Rars2 Fig4 Cyc1 Smim19 Wdr25 Sh2b1 Mus81 Zfp7 Vps51 2210418O10Rik Pts Zfp746 Tgds Fbxw7 Utp18 Glrx3 Fbxl14 Zdhhc18
Mdm4 Mideas Mcat Nle1 Erlin2 Kidins220 Tsen34 Fancb Phf21a Eif3e Dpagt1 BC025920 Uap1l1 Capn1 Mccc1 Bola2 Rab29 Cenpx Srl Zfp160 Mrpl36 Zfp786 Cpe Tbl1xr1 Apbb2
Cnpy2 Pten Dock8 Nme1 Gh Eef2kmt Rab43 Uqcc3 Aurka Sik1 Apool Tmppe Rhebl1 Tmem184b Ak6 Traf5 Hyal1 Acot2 Nsrp1 Nol7 Rabggta Sde2 Pip5k1a Slc35d2 Scp2
Tbc1d19 Atp8b2 Gpr108 Pkp1 Cep72 Rnf139 Rhcg Zfp263 Pitpnc1 Npff Bcap29 Matr3 Lactb2 Apol7a Psmd5 Ccin Dapk3 Arhgap21 Acaca Man2a1 Tmem170 Col5a1 Zfp110 Zfp142 Rplp2
Vgll3 Gm21974 Ap2b1 Nlrp3 Iqce Fimp1 Lrriq3 Rab12 P2rx6 Snx1 Apobr Smc3 Sirt1 Tmem240 Tacc3 Fbxo45 Upp1 Chmp1a Tbcd Tatdn1 Tent5b Ccnl2 Rnf19a Zfp692 Pwwp2b
Ndufa10 Eaf1 Sco1 Aunip Bicdl2 Arhgap27 Coa6 Pank2 Zfp629 Noc3l Plscr3 Ehd1 Tent2 Clcn3 Zbtb39 Tmem128 Mrpl51 Slc22a4 Kyat1 Dock9 Msl1 Smc2 Hdgf Ino80d Wwc2
Hnrnph3 Lrrc56 Slc39a3 Akna Rnf7 Slc66a3 Ints6l Arih1 Cdin1 Mbd2 Relt Lipe Zim1 Iqank1 Dhfr Rnf187 Rpusd3 Nol4l Lmbrd1 Rnf34 Rps26 Abhd11 Orm1 Cep83 Sec61a1
Trappc11 Lrrc8b Mis18bp1 Prdm15 Naa35 Arglu1 Ncoa5 Trappc6b Mrpl55 Tbc1d8 Prrc1 Ipo11 Degs1 Pdcd5 Dpy19l4 Asb1 Smndc1 Rara Exosc3 Itpa 4933427D14Rik Tnnt1 Rbak Lrrc71 Vat1
Nop9 Tmub2 Pola2 Slc20a2 Nfkb2 Spout1 Cavin1 Pnpla8 Arhgef2 Trappc3 Ubxn1 Sp1 Pbld1 Cisd1 Zfp143 Tmem131l Nup54 Pik3r3 Irak1 Arl2 Tsc22d4 Dhx36 Kat2b Hbq1b Tchp
Hgfac Itpripl2 Rab21 Dab2 B2m Tsr2 Ndel1 Nrf1 Zfp664 Clcc1 Tpst1 Tasor Tubg1 Frs3 Uchl3 Cand1 Abhd4 Homer1 Rwdd2a Myo18a Lman1 Irs1 Sdad1 Sf3a3 Csgalnact1
Spr Zscan21 Cinp Cst3 Tmem106b Nemf Enoph1 Glul Orai3 Ano8 Capza1 B4galt1 Dux P4ha1 Mrpl12 Rap2c Osbpl2 Gtpbp4 Tfg Carm1 Dtnb Hspbp1 Zcchc14 Atg16l1 E030030I06Rik
Speg Atm Chd9 Rpl6 Mak16 N4bp2 Hmces Gpatch8 Pik3r5 Bag1 Lhfpl7 Shb Tut1 Pbld2 Aagab Tbc1d9b Nutm1 Nav2 Cavin2 Krt80 Tepsin Cwc25 Spry1 Disp2 Slc25a38
Atl1 Pnrc1 Cpap Gstm7 Flvcr1 Adam9 Cystm1 Oga Erlec1 Bcl7a Gmip Nuf2 Rnaseh2b Llgl1 Sec23a Lasp1 Ap1g1 Gfus B9d1 Twsg1 Ccdc92 Dnajb12 Tm7sf2 Mipol1 Cyp39a1
Arl1 Epo Pla2g4b Cyb561d1 Cplane2 Mrpl1 Mknk2 Odf2l Cfap52 Kazald1 Ctsh Gm10762 Zbtb2 H60b Dusp13 Ccdc18 Zfp846 Zc3h15 Cox20 Ephb6 Tnfsf10 Lrrcc1 Slc25a46 Lacc1 Pfkp
Krt14 Nudt21 Exosc8 Tsku Clp1 Gnai2 Bicc1 Stk32b Fam20a Ppa2 Cfap126 Pigh Scaf8 Tmem168 Cep350 Tmem214 Ap1s2 Ptpn9 Ptpn4 Rex1bd Arpin Pigc Got2 Kif11 Mast1
Sf3b6 Romo1 Tarbp2 Mplkip Dync1li1 Meis1 Fosl2 Arfip1 Bmal1 Zfyve19 Dpp3 Hexim2 Vta1 Atxn1l Gpatch1 Anapc7 Gorasp2 Pomgnt1 Fbxl13 Arfgap2 Tzmp1 Fgf7 Lsg1 Fbxl18 Als2
Rps20 Ccn1 Dtd1 Soat1 Ssr1 Mad2l1 Taf10 Ing5 Zmym6 Epb41l1 Smarcd3 Tada2a Naxe Ncstn Epha2 Tns1 Ext1 Upp2 Hgh1 Prkag1 Ccdc6 Dna2 Usp31 Hypk Lce1h
Vps36 Tbx18 Ube2w Rbm48 Dlx4 Pphln1 Prnd Atp8b5 Ppp1r7 Atosa Exd2 Tceanc2 Phf21b Magi1 Mrpl38 Dennd2c Usp27x Nubp1 Coro1c Shoc2 Vma22 Stag1 Ttc13 Rai1 Pop5
Chuk Dhx32 Elf2 Gnpda1 Jade1 Pgghg Snx33 Asb7 Dennd4c Zc3h12a Cdca7 Vps53 Serhl Smad3 Sec22c Slc31a2 Zfp422 Iqsec1 Plxnb2 Coprs Adrm1 Kmt2b Aurkb Creb5 Aacs
Zmynd8 Tmem260 Nt5c Ppp3r1 Mtif2 Nelfb Rbbp9 Morc2a Xpnpep3 Tmem44 Eif5b Mrps14 Cdc73 Dcun1d4 Srp9 Ptpn18 Fxyd5 B4galt7 Snapc3 Cd7 Spryd4 H2ac8 Adpgk Ubtd2 Slc6a19
Fnbp1l Tnk2 Smim30 Ttyh2 Myorg Slc4a3 Cfl1 Lmna Fmnl1 Umps Ankrd40 Appbp2 Cdc7 Olfm1 Copa Adgra2 Abcc5 Arfgef1 Eps15l1 Rcbtb2 Fbxo30 Zfp764 Furin Sacs Zfp568
Nenf Gmfg Ttc19 Foxk2 Samd9l Ttc7 Uba1 Snrpe Arid5a Rps14 Ube2a Ctnnal1 Nrip1 Nedd1 Ctsd Depdc7 Vamp4 Trnau1ap Kcnn4 P2ry6 Trap1 Snrnp200 Ppp1r27 Stxbp1 Zfp462
Pdia3 Rwdd3 Cdc26 Mrgpre Mettl3 Plekha3 Atmin Eeig2 Prkag2 Zfp319 Senp2 Mrpl9 Rbms2 Sacm1l Usp28 Atr Apoh Ifnb1 Ralb Dmwd Mfap3 Midn Kntc1 Gramd1a Snapc2
Septin1 Hif1a Bud23 Trim23 Ppm1f Epc1 Naa16 Kifc5b Nagk Mnd1 Rbm3 Gm21981 Ap4e1 Pde6d Desi1 Btbd10 Cep104 Adprhl1 Arhgef10 Topbp1 Tmcc1 Timp1 Dnajc11 Fbxo4 Pak1ip1
Tyro3 Gpr107 Ccdc180 Ifi35 Sez6l2 Rbm47 Xrcc2 Fuca1 Atp5pf Ganab Ccdc88a Ndor1 Mrto4 Ercc5 Plekhm1 Fzd2 Gse1 Neurl2 Abca17 Cdkn2b Gaa Spart Smad1 Tgs1 Dram1
Gm8206 Oser1 Fam133b Ppip5k1 Armcx5 Fam3c Ndufv1 Polr1d Myef2 Cd164 Ccdc157 Cyp4f17 Sec24a Katnip Unc13a Zfp267 Ino80 Cyb5a Ankrd52 Chtop Slc25a27 Slc25a40 Manbal Prkrip1 Mynn
Ctdsp1 Thap11 Arhgap39 Smarca5 Ttc7b Oaz1 Rbm4b Trafd1 Phf11 Tmem41b Nucleolin Cep295 Cdk14 Limd1 Mrps28 Surf1 Adam33 Mdp1 Orc3 Mecr Spred1 Prdm11 Dhx38 Dnajc24 Nomo1
Nt5c3b Nsmaf Eogt Slc6a6 Ro60 Chchd2 Selenok Rmp64 Ormdl1 Abhd14a Far1 Acin1 Nfs1 Tnfrsf22 Mroh7 Chid1 Mfsd11 Hnrnpu Sufu Wwp1 Nbl1 Lrig2 Farp1 Cspp1 H1f5
Stard6 Rmdn3 Tmed1 Pgrmc1 Gpsm1 Paip1 Gclc Lins1 Pigs Mc5r Eif1 Thoc1 Slc25a4 Tmem38a 1810062G17Rik Rubcn Bloc1s6 Ttll7 Man2a2 Mtr Sft2d2 Asap1 Ap1s1 Anapc13 Fhad1
Ddx25 Nvl Rgs19 Vps26a Zfp316 Rnf126 Nfasc Swi5 Kxd1 Plekhf2 Eef1e1 Cadm1 Rbpj Ngrn Rtel1 Capn15 Ankrd13a Mrpl28 Myzap Tlcd1 Gm5447 Ccdc134 Pcgf5 U2af1 Zfp420
Strap Fuca2 Dennd6a Colgalt1 Slc19a1 Dmac1 Zkscan1 Rbis Calm3 Gm21992 Pacc1 Zfp239 Serbp1 Cenpf Pcdh1 Grsf1 Gm5113 Tomm20 Phtf2 Phb2 Map3k4 Pstpip1 Aspscr1 Ttc33 Tpt1
Mmadhc Dock4 Trappc13 Tbc1d7 Hlx Nbeal1 Champ1 Pdlim7 Armcx2 Btg1 Tprn Sh3bgrl3 Khk Gemin6 Thbd Utp3 Smim26 Apobec1 Ppa1 Irx5 Umad1 Skic3 Psma1 Ccdc62 Arhgef39
Trappc5 Kcna7 Ttll6 Arpc5 Ap2a2 Amacr Gtf3c5 Ciz1 Brix1 Senp3 Qtrt2 Stk17b Med27 Tmem164 Gm9776 Odad4 Zfp551 Rassf2 Gm26920 Kat14 Dnajc7 Mpnd Igsf9 Jak2 Ciart
Ikbip Mthfd2l Tmem270 Tmem88 Timm50 Runx2 Crtc3 Metap2 Lrrc3c Zfp606 Macroh2a1 Atf6 Kctd17 Rap1b Lyset Rc3h2 Eif2ak4 Plekhg2 Rnh1 Camk1 Virma Slc17a5 Brd9 Tmf1 Ezh1
Fxn Sptssa Atp6v1h Shox2 Fchsd1 Tst Pnkp Pdp1 Mrpl58 Txnip Clic4 Chac2 Plxna1 Abr Spata17 Ddo Vrk1 Cep128 Aatf Snapin Nt5m Ttc23l Txndc12 Trim2 Arfgap1
Rab24 Mtmr2 Nbeal2 Kif3b Pip4k2a Jmjd4 Rom1 Map2k5 Echdc1 Cisd3 Ubr1 Sod1 Arl2bp Tmem87a Slc26a6 Ccdc102a Eme2 Cdkl2 Ate1 Zdhhc21 Fam114a2 Pigt Gadd45b Lmnb1 Cfap45
Rhou Sgpl1 Sh3bp2 Adsl Serpinb1b Psmd7 Polh Copg1 Ankrd10 Cers6 Kdm1a Kifc3 Hddc3 Mesd Otud6b Pcyt2 Lsm6 Rnf8 Nsun3 Slc25a16 Fam3a Rps6 Arf5 Pprc1 Tmem42
Gata4 Fntb Mtcp1 Gskip Atad2b Mib2 Gpi1 Prep Spns1 Coxfa4 Ifnar1 Rsad1 Eif4g2 Ube2e3 Washc2 Gcc1 Zbtb47 Sema3b Ctdsp2 Hyou1 Osbpl7 Ogfod1 Ca13 Cpsf3 B4galt5
Noazfp Cep95 Gadd45g Smg5 Polr3gl Nup43 Wdr36 Cad Thap2 Slc35a1 Ube2g1 Tm2d2 Pdxp Spast Pex6 Cdan1 H2ac18 Atrip AW146154 Amigo3 Asb15 Ubap1 Arhgap42 Lyar Med4
Ptpn21 Snapc1 Styxl1 Bloc1s2 Ppp1r9a Psmd12 Mtf1 Efna4 Irf3 Naxd Cisd2 Slc38a10 Piezo1 Smarcc1 Clcn2 C3ar1 Vamp1 Pex3 Ddx1 Gm20696 Dnajc2 Gucd1 Ankrd33b Rtn4rl1 Smyd2
Fen1 Ankrd6 Gfap Tti1 Hsp90ab1 Hbp1 Trpv2 Dtl Cxcl12 Abcb8 Sphk1 Creb3l3 Fbxw5 Gtf3c3 Xpa Ccdc57 Abca4 Gng5 Rassf1 Mtss2 Cald1 Zfp341 Zfp248 Kat6b Fdxr
Vps4a Dap3 Fstl5 Ninj1 Inpp5e Hspa9 Glud1 Hs1bp3 Fbxo28 Cebpz Mast3 Ap3s2 Tmem109 Por Hoxc11 Phax Dctn1 Rbm6 Tpgs1 Miga2 Lypla1 Zc3h7a Serpinb1a Ube2j2 Apmap
Rbm39 Uchl5 Pi4ka Usf2 Mb21d2 Ephb1 4933430I17Rik Nln Mitd1 Sgms2 Lamtor5 Synj2 Map2k7 Ugt1a6a Pitpna Nckipsd Msh3 Srf Cdh2 Fbxo38 Dop1a Stoml2 Elac1 Cers2 Atg12
Zfp410 Tmem167b Tmem127 Sema3c Ptbp3 Airim Fchsd2 Igf1r Chfr Ryk Hltf Urb1 Pik3ip1 Lpar1 Ncoa2 Itpr1 Ccnyl1 L3mbtl3 Spag9 Spink10 Hmgcr Il15ra Meis2 Hs6st1 Adar
Rpl13a Slc24a3 Robo3 Rasd1 Fermt2 Usp4 Sox12 Sem1 Zyx Cbr3 Rnaseh1 Shf Per2 Btbd16 Prrg1 Ube2n Nusap1 3110070M22Rik Tmpo Zc3h6 Wdr31 Ankle2 Lrrc58 Tsc22d1 Mtmr10
Zfp280c Rpl38 Nol12 Exoc2 Srr Tmem186 Vdac1 Trp53 Cgref1 Wdfy1 Nacc1 Rrp15 Ttc16 Mc1r Trib1 Rin1 Rae1 Tmem169 Ppid Prkci Alg5 Abhd3 Ccdc196 Arpp19 Irf2
Itpr3 Rpl26 Atf7ip Zfp949 Lin9 Naf1 Ccdc191 Pcyox1l Tmem176b Ndufs4 Suds3 Ssbp4 Wdr7 Ccdc124 Cux1 Ece2 Cnot8 Slc2a1 Dhrs4 Bnc2 Col4a1 Arhgef7 Fth1 Gdap2 Tmem11
Ube2t Flot2 Syncrip Mpc2 Commd1b Ston2 Armc8 Ndufaf3 Sdk2 Rtf2 Elmo1 Hsd3b7 Ifit1 Cpeb3 Aebp2 Mmp9 Ptp4a3 Aup1 Cnep1r1 Dusp11 Srek1ip1 Acot8 Ruvbl2 Foxj1 Pdap1
Irf1 Tinf2 Eml6 Mettl22 Anapc10 Gtf3c4 Akt1 Rad50 Hras Cdr2l Dnase2a Poc1a Fam234a Ppp2r5a Pnpt1 Lims1 Mrs2 Rnf141 Cox10 Moap1 Pheta1 Rpl9 Rcan1 Hook2 Caskin2
Pdlim5 Becn1 Mmaa Hps4 Pfkfb1 Zfp868 Scx Mpst Foxc1 Acad10 St3gal2 Slc35e3 Bfar Prmt3 Sesn1 Hells Rpap2 Mpdz Cct6b Mapk6 Cpt1a Ndufaf5 Ngdn Dhx34 Comtd1
Cnot11 Rad17 Dguok Tet3 Srp68 Gpn3 Slx4 Letm1 Etv6 Ak3 Desi2 Ca9 Shroom1 Golim4 Cdk5 Bcorl1 Cep70 Gls2 Mical2 Aco2 Gipc1 Ik Dnaja3 Insyn1 Spata13
Setd7 G6pdx Psmb1 Ext2 Hirip3 Asph H2ac13 Phf5a Anks3 Prkar2a Mtcl1 E2f2 Klhl20 Creld2 Skp1 Eci1 Tmem198 Pxmp2 Spata20 Rest Ppcs D630045J12Rik Plekhh2 Mob2 Fkbp4
Ubl5 Zfp382 Rbm18 Rap1gap Hsph1 Mrm2 Hars1 Atl2 Stx6 Adgra1 Alg10 Pard3 Eif5 Golga1 Mtnr1a Lzts2 Cltb Shc2 Gm42878 Entpd1 Xpo5 Srd5a3 Tmem132a Rnase4 Klhdc8b
Pcyt1a Cyrib Slc25a10 Sack1h Lrrc66 Cnot6 Map7d1 Wdr83 Tmem129 Ccnk Tmem65 Mmgt2 Phkg1 Nudt9 Atxn7l2 Afg1l Megf8 Chmp1b2 Supt3 Pals2 Ptgr2 Fktn Yif1a Zfp11 Hars2
Entpd7 Nedd4l Polb AU040320 Ptgs2 Tnfrsf21 Bzw2 Nab2 Pagr1b Ccdc126 Mgst2 Rnf123 Plcb3
